Organism: Homo sapiens
Source: miEAA, MNDR precursor

microRNAs (399):
hsa-mir-608, hsa-mir-340, hsa-mir-933, hsa-mir-574, hsa-mir-1287, hsa-mir-146a, hsa-mir-449a, hsa-mir-135b, hsa-mir-10b, hsa-mir-500b, hsa-mir-511, hsa-mir-519e, hsa-mir-518c, hsa-mir-378f, hsa-mir-510, hsa-mir-221, hsa-mir-323a, hsa-mir-31, hsa-mir-362, hsa-mir-513c, hsa-mir-659, hsa-mir-297, hsa-mir-217, hsa-mir-637, hsa-mir-184,
hsa-mir-1303, hsa-mir-449c, hsa-mir-200c, hsa-mir-605, hsa-mir-324, hsa-mir-599, hsa-mir-1207, hsa-mir-204, hsa-mir-1915, hsa-mir-383, hsa-mir-567, hsa-mir-505, hsa-mir-211, hsa-mir-15b, hsa-mir-766, hsa-mir-1322, hsa-mir-30e, hsa-mir-346, hsa-mir-552, hsa-mir-619, hsa-mir-301b, hsa-mir-767, hsa-mir-1273c, hsa-mir-520g, hsa-mir-522,
hsa-mir-1228, hsa-mir-95, hsa-mir-1234, hsa-mir-365a, hsa-mir-548b, hsa-mir-601, hsa-mir-146b, hsa-mir-149, hsa-mir-339, hsa-mir-654, hsa-mir-582, hsa-mir-494, hsa-mir-18b, hsa-mir-3148, hsa-mir-300, hsa-mir-640, hsa-mir-1275, hsa-mir-302c, hsa-mir-589, hsa-mir-30d, hsa-mir-378c, hsa-mir-873, hsa-mir-363, hsa-mir-600, hsa-mir-1245b,
hsa-mir-139, hsa-mir-621, hsa-mir-320e, hsa-mir-517a, hsa-mir-520h, hsa-mir-3163, hsa-mir-130a, hsa-mir-378a, hsa-mir-215, hsa-mir-140, hsa-mir-655, hsa-mir-520d, hsa-mir-375, hsa-mir-942, hsa-mir-519b, hsa-mir-532, hsa-mir-372, hsa-mir-718, hsa-mir-342, hsa-mir-331, hsa-mir-520e, hsa-mir-635, hsa-mir-518b, hsa-mir-432, hsa-mir-98,
hsa-mir-455, hsa-mir-526b, hsa-mir-614, hsa-mir-1227, hsa-mir-376c, hsa-mir-212, hsa-mir-454, hsa-mir-642b, hsa-mir-544a, hsa-mir-142, hsa-mir-615, hsa-mir-421, hsa-mir-99a, hsa-mir-378b, hsa-mir-1183, hsa-mir-490, hsa-mir-627, hsa-mir-499a, hsa-mir-450b, hsa-mir-624, hsa-mir-506, hsa-mir-21, hsa-mir-190a, hsa-mir-29c, hsa-mir-10a,
hsa-mir-183, hsa-mir-200a, hsa-mir-25, hsa-mir-501, hsa-mir-1260a, hsa-mir-708, hsa-mir-367, hsa-mir-148b, hsa-mir-378i, hsa-mir-187, hsa-mir-208a, hsa-mir-572, hsa-mir-760, hsa-mir-1249, hsa-mir-335, hsa-mir-630, hsa-mir-769, hsa-mir-1301, hsa-mir-449b, hsa-mir-591, hsa-mir-1271, hsa-mir-191, hsa-mir-487a, hsa-mir-1297, hsa-mir-150,
hsa-mir-1231, hsa-mir-1909, hsa-mir-1256, hsa-mir-18a, hsa-mir-545, hsa-mir-542, hsa-mir-647, hsa-mir-548c, hsa-mir-617, hsa-mir-302a, hsa-mir-497, hsa-mir-622, hsa-mir-224, hsa-mir-151b, hsa-mir-3151, hsa-mir-216a, hsa-mir-499b, hsa-mir-122, hsa-mir-518e, hsa-mir-519d, hsa-mir-596, hsa-mir-569, hsa-mir-325, hsa-mir-141, hsa-mir-662,
hsa-mir-502, hsa-mir-423, hsa-mir-433, hsa-mir-127, hsa-mir-4257, hsa-mir-584, hsa-mir-495, hsa-mir-935, hsa-mir-483, hsa-mir-199b, hsa-mir-1286, hsa-mir-188, hsa-mir-106b, hsa-mir-2110, hsa-mir-33b, hsa-mir-1305, hsa-mir-593, hsa-mir-409, hsa-mir-595, hsa-mir-500a, hsa-mir-296, hsa-mir-611, hsa-mir-657, hsa-mir-1469, hsa-mir-641,
hsa-mir-144, hsa-mir-1258, hsa-mir-625, hsa-mir-4306, hsa-mir-337, hsa-mir-424, hsa-mir-711, hsa-mir-190b, hsa-mir-1236, hsa-mir-330, hsa-mir-3196, hsa-mir-577, hsa-mir-661, hsa-mir-527, hsa-mir-1293, hsa-mir-610, hsa-mir-758, hsa-mir-34c, hsa-mir-193b, hsa-mir-592, hsa-mir-365b, hsa-mir-301a, hsa-mir-519c, hsa-mir-27b, hsa-mir-147a,
hsa-mir-646, hsa-mir-302b, hsa-mir-487b, hsa-mir-668, hsa-mir-23b, hsa-mir-642a, hsa-mir-485, hsa-mir-629, hsa-mir-195, hsa-mir-377, hsa-mir-378e, hsa-mir-23a, hsa-mir-376b, hsa-mir-1299, hsa-mir-28, hsa-mir-411, hsa-mir-583, hsa-mir-1229, hsa-mir-874, hsa-mir-520b, hsa-mir-15a, hsa-mir-181c, hsa-mir-744, hsa-mir-126, hsa-mir-216b,
hsa-mir-202, hsa-mir-361, hsa-mir-205, hsa-mir-26b, hsa-mir-658, hsa-mir-34b, hsa-mir-557, hsa-mir-451b, hsa-mir-369, hsa-mir-214, hsa-mir-338, hsa-mir-208b, hsa-mir-143, hsa-mir-200b, hsa-mir-299, hsa-mir-93, hsa-mir-32, hsa-mir-384, hsa-mir-2861, hsa-mir-652, hsa-mir-636, hsa-mir-370, hsa-mir-1323, hsa-mir-34a, hsa-mir-598,
hsa-mir-1245a, hsa-mir-431, hsa-mir-1181, hsa-mir-3186, hsa-mir-520f, hsa-mir-518f, hsa-mir-29a, hsa-mir-210, hsa-mir-302d, hsa-mir-382, hsa-mir-633, hsa-mir-425, hsa-mir-130b, hsa-mir-374a, hsa-mir-1246, hsa-mir-517c, hsa-mir-30b, hsa-mir-561, hsa-mir-136, hsa-mir-196b, hsa-mir-92b, hsa-mir-885, hsa-mir-603, hsa-mir-492, hsa-mir-134,
hsa-mir-378h, hsa-mir-302e, hsa-mir-198, hsa-mir-3940, hsa-mir-371a, hsa-mir-628, hsa-mir-379, hsa-mir-106a, hsa-mir-132, hsa-mir-544b, hsa-mir-2355, hsa-mir-345, hsa-mir-20a, hsa-mir-525, hsa-mir-302f, hsa-mir-197, hsa-mir-185, hsa-mir-571, hsa-mir-1202, hsa-mir-381, hsa-mir-1224, hsa-mir-154, hsa-mir-503, hsa-mir-1471, hsa-mir-328,
hsa-mir-675, hsa-mir-20b, hsa-mir-520a, hsa-mir-765, hsa-mir-373, hsa-mir-182, hsa-mir-448, hsa-mir-145, hsa-mir-298, hsa-mir-488, hsa-mir-491, hsa-mir-155, hsa-mir-1827, hsa-mir-222, hsa-mir-590, hsa-mir-520c, hsa-mir-326, hsa-mir-320a, hsa-mir-451a, hsa-mir-524, hsa-mir-181d, hsa-mir-1179, hsa-mir-938, hsa-mir-151a, hsa-mir-660,
hsa-mir-539, hsa-mir-223, hsa-mir-193a, hsa-mir-944, hsa-mir-186, hsa-mir-508, hsa-mir-602, hsa-mir-570, hsa-mir-922, hsa-mir-323b, hsa-mir-564, hsa-mir-493, hsa-mir-1266, hsa-mir-374b, hsa-mir-1180, hsa-mir-22, hsa-mir-489, hsa-mir-632, hsa-mir-513b, hsa-mir-30a, hsa-mir-663b, hsa-mir-498, hsa-mir-484, hsa-mir-378g, hsa-mir-192,
hsa-mir-27a, hsa-mir-504, hsa-mir-96, hsa-mir-429, hsa-mir-1290, hsa-mir-148a, hsa-mir-575, hsa-mir-671, hsa-mir-1247, hsa-mir-648, hsa-mir-612, hsa-mir-152, hsa-mir-17, hsa-mir-147b, hsa-mir-100, hsa-mir-523, hsa-mir-616, hsa-mir-33a, hsa-mir-19a, hsa-mir-1296, hsa-mir-452, hsa-mir-507, hsa-mir-650, hsa-mir-410

microRNA set: Sarcoma synovial
